hsa-miR-126-3p
Homo sapiens, ENCORI (starBase), predicted sites supported by Argonaute CLIP-seq

Targets (100):
KCTD2, BACE1, PAG1, LNPK, IL6ST, SLC15A4, FBXO33, CCNL2, SDC2, TMEM43, PKD2, ZNF134, CEP43, SOX2, FOXO3, ATP5MF, OCRL, GATAD2B, ELOF1, PTCH1, E2F3, IGF2BP1, PURA, AKAP13, AGPAT3,
KANK2, PLXNB2, TNFRSF10B, ZBTB34, SNTB1, PIGT, SMC2, NAB1, SKA2, PCDH9, PLAGL2, FECH, MAPRE2, PPP3CB, REL, EPDR1, SLC1A5, IDH3G, EGFR, ORMDL3, SEMA4D, FAM177A1, SPECC1L, SPECC1L-ADORA2A, GRIA2,
LRP6, EGFL7, TFDP1, CPSF4, MBNL1, MYO5A, UBQLN2, B4GALT4, LTBR, MAEA, WDR77, CRY2, ATP2B2, SPRED1, ITGA6, HNRNPD, SDE2, WDR6, DNMT3A, AMMECR1L, UBE2W, MLEC, OGA, GRIN2B, SF3B1,
SYDE1, SCAMP4, ZNF12, CCNE2, DDX28, ZBTB18, AEN, HERPUD1, DEK, ERRFI1, GTF2B, ADAMTS9, BLOC1S6, GNL3L, LARP6, IRS2, SLC7A5, NT5C2, SLC39A6, PLK2, QDPR, SKP1, SGPP1, SEPTIN4, CDKN2AIP
